PMC3514292 F1
Homo sapiens, Enrichr library PFOCR Pathways 2023

Study: PMC3514292
Set type: genes read from a pathway figure of a published paper
Resource: https://pfocr.wikipathways.org/

Genes (9):
- PDK1 (pyruvate dehydrogenase kinase 1)
- FOXO1 (forkhead box O1)
- IRS1 (insulin receptor substrate 1)
- IGF1 (insulin like growth factor 1)
- TSC2 (TSC complex subunit 2)
- RHEB (Ras homolog, mTORC1 binding)
- MTOR (mechanistic target of rapamycin kinase)
- SIRT1 (sirtuin 1)
- TSC1 (TSC complex subunit 1)
